Thumb deformity
Homo sapiens, Enrichr library Rare Diseases AutoRIF Gene Lists

Set type: genes associated with a disease
Resource: https://amp.pharm.mssm.edu/geneshot/

Genes (13):
- GLI1 (GLI family zinc finger 1)
- GLI2 (GLI family zinc finger 2)
- L1CAM (L1 cell adhesion molecule)
- MAL (mal, T cell differentiation protein (MAL blood group))
- PALM (paralemmin)
- POLL (DNA polymerase lambda)
- RECQL4 (RecQ like helicase 4)
- REN (renin)
- SAG (S-antigen visual arrestin)
- SALL4 (spalt like transcription factor 4)
- SMO (smoothened, frizzled class receptor)
- STAM (signal transducing adaptor molecule)
- TLE5 (TLE family member 5, transcriptional modulator)
